embryonic cell
Caenorhabditis elegans, WormBase anatomy annotations

cell that exists in and is part of an embryo.

Identifier: WBbt:0007028
Parent terms: is a Cell
Child terms with annotated genes: BDUR (355); BDUL (531); BAGR (356); BAGL (484); AVKR (339); AVKL (646); AVJR (342); AVJL (528); AVHR (331); AVHL (331); AVER (350); AVEL (350); AVDR (349); AVDL (480); AVBR (340); AVBL (568); AVAR (371); AUAR (347); AUAL (486); ASKR (444); ASKL (562); ASJR (536); ASJL (416); ASIR (536); ASIL (649); ASHR (438); ASHL (580); ASGR (579); ASGL (659); ASER (2064); ASEL (622); RIH (593); AMshR (316); AMshL (571); ALMR (580); ALML (690); ALA (643); AIZR (339); AIZL (463); AIYR (507); AIYL (506); AINR (341); AINL (475); AIMR (356); AIML (497); AIBR (334); AIBL (471); AIAR (346); AIAL (604); AFDR (369); AFDL (485); ADLR (462); ADLL (573); ADFR (575); ADFL (691); ADER (347); ADEL (553); ADAR (45); ADAL (235); int9R (10)
Further genes annotated only to more specific terms: 11805

Genes expressed here (66):
- atg-16.1 (Autophagic-related protein 16.1): WBPaper00044410
- atg-16.2 (Autophagic-related protein 16.2): WBPaper00044410
- atg-4.1 (Cysteine protease atg-4.1): WBPaper00041282
- cav-1 (Caveolin;Caveolin-1): WBPaper00003590
- cdc-25.1 (M-phase inducer phosphatase cdc-25.1): WBPaper00005294
- cdk-1 (Cyclin-dependent kinase 1): WBPaper00003554
- ced-3 (Cell death protein 3 subunit p17): WBPaper00050384
- ceh-13 (Homeobox protein ceh-13): WBPaper00032330
- ceh-20 (Homeobox protein ceh-20): WBPaper00066565
- ceh-30 (Homeobox protein ceh-30): WBPaper00037946
- chd-3 (Chromodomain-helicase-DNA-binding protein 3 homolog): WBPaper00004491
- chup-1 (Cholesterol uptake protein 1): WBPaper00040950
- cisd-1 (CDGSH iron-sulfur domain-containing protein 2 homologue;Iron-binding zinc finger CDGSH type domain-containing protein): WBPaper00054223
- cls-2 (Protein CLASP-2;TOG domain-containing protein): WBPaper00041121
- die-1 (C2H2-type domain-containing protein): WBPaper00044621
- ect-2 (Protein ECT2): WBPaper00042051
- eif-3.K (Eukaryotic translation initiation factor 3 subunit K): WBPaper00041105
- emb-4 (AAA_12 domain-containing protein;DNA2/NAM7 helicase-like C-terminal domain-containing protein;Intron-binding protein aquarius): WBPaper00052884
- famk-1 (Extracellular serine/threonine protein kinase CeFam20): WBPaper00058593
- fan-1 (Fanconi-associated nuclease;Fanconi-associated nuclease 1 homolog): WBPaper00036759
- fbxb-103 (F-box associated domain-containing protein): WBPaper00005281
- gck-2 (Mitogen-activated protein kinase kinase kinase kinase): WBPaper00055163
- hcp-3 (Histone H3-like centromeric protein hcp-3): WBPaper00040969
- hrpk-1 (Heterogeneous nuclear ribonucleoprotein K homolog): WBPaper00058673
- htp-3 (HORMA domain-containing protein): WBPaper00037950
- ina-1 (Integrin alpha ina-1): WBPaper00002850
- kgb-1 (GLH-binding kinase 1): WBPaper00046151
- kpc-1 (Furin-like protease kpc-1): WBPaper00052967
- lem-3 (Ankyrin repeat and LEM domain-containing protein 1 homolog): WBPaper00040826
- let-99 (Protein let-99): WBPaper00005515
- lin-11 (Protein lin-11): WBPaper00032298
- lin-13 (Zinc finger protein lin-13): WBPaper00037946
- lin-39 (Homeobox protein lin-39): WBPaper00032330
- lst-4 (PX domain-containing protein;Sorting nexin lst-4): WBPaper00042428
- lsy-27 (Zinc finger protein lsy-27): WBPaper00038390
- mcm-4 (DNA replication licensing factor mcm-4): WBPaper00037904
- mec-8 (RRM domain-containing protein): WBPaper00005568
- mep-1 (MOG interacting and ectopic P-granules protein 1): WBPaper00037946
- mex-3 (Growth-regulating factor;K Homology domain-containing protein): partial, WBPaper00049723
- mtr-4 (mRNA transport homolog 4): WBPaper00060530
- nfi-1 (Nuclear factor I family protein): WBPaper00026912
- nlp-25 (Neuropeptide-Like Protein): WBPaper00035424
- nop-1 (Pseudocleavage protein nop-1): WBPaper00005281
- npp-3 (Nuclear Pore complex Protein): WBPaper00041237
- plk-1 (Serine/threonine-protein kinase plk-1): WBPaper00053233
- pry-1 (Axin-like protein pry-1): WBPaper00053617
- ptp-3 (Tyrosine-protein phosphatase Lar-like;protein-tyrosine-phosphatase): WBPaper00005259
- rec-8 (Meiotic recombination protein rec-8): WBPaper00037950
- rga-3 (Rho-GAP domain-containing protein): WBPaper00042325
- rga-4 (Rho-GAP domain-containing protein): WBPaper00042325
- rpl-11.2 (Large ribosomal subunit protein uL5B): WBPaper00024924
- sid-5 (Systemic RNA interference defective protein 5): WBPaper00041563
- sma-1 (Spectrin beta chain): WBPaper00003094
- smut-1 (Synthetic MUTator): WBPaper00045091
- tdp-1 (Tar DNA-binding protein homolog 1): WBPaper00040603
- tdpt-1 (5'-tyrosyl-DNA phosphodiesterase): WBPaper00062597
- top-2 (DNA topoisomerase 2 top-2): WBPaper00061434
- ubc-25 (Ubiquitin-conjugating enzyme E2 25): WBPaper00044900
- unc-115 (Actin-binding lim zn-finger protein limatin involved in axon guidance): WBPaper00025223
- unc-130 (Forkhead box protein unc-130): partial, WBPaper00042262
- utx-1 (JmjC domain-containing protein): WBPaper00039978
- vit-2 (Vitellogenin-2): WBPaper00003831
- xpf-1 (DNA repair endonuclease XPF): WBPaper00060873
- zeel-1 (TIR domain-containing protein): WBPaper00040025
- ztf-25 (C2H2-type domain-containing protein): WBPaper00038390
- ztf-8 (C2H2-type domain-containing protein): WBPaper00045881

Genes expressed here: WBPaper00045599 (5):
ral-1, sec-10, sec-15, sec-5, sec-8

Genes expressed here: WBPaper00049723 (5):
atg-4.2, cul-4, him-14, mbk-2, set-6

Genes expressed here: partial, WBPaper00040108 (4):
- nhr-57 (Nuclear hormone receptor family member nhr-57)
- pax-3 (Paired box protein 3 homolog)
- ref-1 (Regulator of fusion ref-1)
- tlp-1 (Zinc finger protein tlp-1)
